modified amino acid catabolic process
Saccharomyces cerevisiae S288C, Gene Ontology annotations

The chemical reactions and pathways resulting in the breakdown of compounds derived from amino acids, organic acids containing one or more amino substituents.

Identifier: GO:0042219
Synonyms: amino acid derivative catabolic process; cellular amino acid derivative breakdown; cellular amino acid derivative catabolic process; cellular amino acid derivative catabolism; cellular amino acid derivative degradation; cellular modified amino acid breakdown
Parent terms: is a modified amino acid metabolic process; is a catabolic process
Child terms with annotated genes: phosphatidylserine catabolic process (2); glutathione catabolic process (6)
Aspect: biological process
Evidence codes: IDA direct assay; IMP mutant phenotype

Genes annotated directly (1):
- SRY1 (threo-3-hydroxy-L-aspartate ammonia-lyase SRY1): involved in, IDA PMID:12951240; IMP PMID:12951240

Further genes annotated to more specific terms (8):
ATG15, DUG1, DUG2, DUG3, ECM38, GCG1, OXP1, PLB3
